Organism: Homo sapiens
Source: miEAA, NPInter mature

microRNAs (1):
- hsa-miR-1252-5p

microRNA set: TRDMT1
